N-acylphosphatidylethanolamine metabolic process
Xenopus tropicalis, Gene Ontology annotations

The chemical reactions and pathways involving N-acylphosphatidylethanolamines. An N-acylphosphatidylethanolamine is a phosphatidylethanolamine substituted at nitrogen by an acyl group.

Identifier: GO:0070292
Synonyms: N-acylphosphatidylethanolamine metabolism; NAPE metabolic process; NAPE metabolism
Parent terms: is a phosphatidylethanolamine metabolic process
Aspect: biological process
Evidence codes: IBA biological aspect of ancestor

Genes annotated directly: involved in, IBA (8):
plaat4, plaat1, LOC116406655, LOC116406863, LOC101733311, plaat3, LOC100495765, napepld
